Organism: Mus musculus
Source: CellMarker 2.0
Tissue: Lacrimal gland
Condition: normal

Marker genes (1):
- Krt5 (keratin 5): experiment (PMID 33730555)

Cell type: Ductal progenitor cell, Lacrimal gland
Papers: Exploring the human lacrimal gland using organoids and single-cell sequencing. Cell stem cell 2021 (PMID 33730555)
